Gene set: regulation of ERBB signaling pathway (GO:1901184)
Species: Drosophila melanogaster
Database: FlyEnrichr library GO Biological Process 2018
Set type: genes annotated to a Gene Ontology biological process

Genes (11):
- Hrs (Hepatocyte growth factor regulated tyrosine kinase substrate)
- S (Star)
- rho-5 (rhomboid-5)
- Krn (Keren)
- Stam (Signal transducing adaptor molecule)
- dlg1 (discs large 1)
- edl (ETS-domain lacking)
- osa (osa)
- ebi (ebi)
- rho (rhomboid)
- scrib (scribble)
